Organism: Homo sapiens
Source: Harmonizome dataset HMDB Metabolites of Enzymes
Set type: metabolite
Association: protein-metabolite associations by manual literature curation
Measurement: association by literature curation

Genes (39):
- B3GALT5 (beta-1,3-galactosyltransferase 5)
- B3GNT5 (UDP-GlcNAc:betaGal beta-1,3-N-acetylglucosaminyltransferase 5)
- CD1A (CD1a molecule)
- CD1B (CD1b molecule)
- CD1C (CD1c molecule)
- CD1D (CD1d molecule)
- CD1E (CD1e molecule)
- CPTP (ceramide-1-phosphate transfer protein)
- GBA2 (glucosylceramidase beta 2)
- GBGT1 (globoside alpha-1,3-N-acetylgalactosaminyltransferase 1 (FORS blood group))
- GLTP (glycolipid transfer protein)
- GLTPD2 (glycolipid transfer protein domain containing 2)
- GM2A (ganglioside GM2 activator)
- GPAA1 (glycosylphosphatidylinositol anchor attachment 1)
- LBP (lipopolysaccharide binding protein)
- NPC2 (NPC intracellular cholesterol transporter 2)
- PIGA (phosphatidylinositol glycan anchor biosynthesis class A)
- PIGB (phosphatidylinositol glycan anchor biosynthesis class B)
- PIGC (phosphatidylinositol glycan anchor biosynthesis class C)
- PIGF (phosphatidylinositol glycan anchor biosynthesis class F)
- PIGG (phosphatidylinositol glycan anchor biosynthesis class G (EMM blood group))
- PIGH (phosphatidylinositol glycan anchor biosynthesis class H)
- PIGK (phosphatidylinositol glycan anchor biosynthesis class K)
- PIGL (phosphatidylinositol glycan anchor biosynthesis class L)
- PIGM (phosphatidylinositol glycan anchor biosynthesis class M)
- PIGN (phosphatidylinositol glycan anchor biosynthesis class N)
- PIGO (phosphatidylinositol glycan anchor biosynthesis class O)
- PIGP (phosphatidylinositol glycan anchor biosynthesis class P)
- PIGQ (phosphatidylinositol glycan anchor biosynthesis class Q)
- PIGS (phosphatidylinositol glycan anchor biosynthesis class S)
- PIGT (phosphatidylinositol glycan anchor biosynthesis class T)
- PIGU (phosphatidylinositol glycan anchor biosynthesis class U)
- PIGV (phosphatidylinositol glycan anchor biosynthesis class V)
- PIGW (phosphatidylinositol glycan anchor biosynthesis class W)
- PIGX (phosphatidylinositol glycan anchor biosynthesis class X)
- PIGY (phosphatidylinositol glycan anchor biosynthesis class Y)
- PIGZ (phosphatidylinositol glycan anchor biosynthesis class Z (Gwada blood group))
- PLEKHA8 (pleckstrin homology domain containing A8)
- PLEKHA8P1 (pleckstrin homology domain containing A8 pseudogene 1)

Set: Ganglioside GT1b (d18:1/23:0)
Link: http://www.hmdb.ca/metabolites/HMDB11986
